abdominal ventral acute muscle 1 founder cell
Drosophila melanogaster, FlyBase phenotype annotations (phenotypic class, or the anatomical structure affected)

Muscle founder cell that generates an abdominal ventral acute muscle 1 fiber (Cox and Baylies, 2005).

Identifier: FBbt:01000595
Parent terms: is a muscle founder cell; part of embryonic abdominal segment

Genes whose perturbation gives this phenotype (3):
- Apc2 (Adenomatous polyposis coli 2): Apc2<ΔS> (increased number) PMID:15647321; Apc2<d40> (increased number) PMID:15647321
- hh (hedgehog): hh<21> PMID:15647321
- wg (wingless): wg<NE2> PMID:15647321; wg<l-17> PMID:15647321; wg<PE4> PMID:15647321; 4 more
